# UFM1 ligase activity

Organism: Canis lupus familiaris
Source: Gene Ontology annotations
Aspect: molecular function
Evidence codes: IEA electronic annotation

Catalysis of the transfer of UFM1 to a substrate protein via the reaction X-UFM1 + S = X + S-UFM1, where X is either an E2 or E3 enzyme, the X-UFM1 linkage is a thioester bond, and the S-UFM1 linkage is an isopeptide bond between the C-terminal amino acid of UFM1 and the epsilon-amino group of lysine residues in the substrate.

Genes annotated directly (1):
- UFL1 (UFM1 specific ligase 1): enables, IEA

Identifier: GO:0061666
Parent terms: is a ubiquitin-like protein ligase activity; is a UFM1 transferase activity
